Set: kyphosis
Species: Homo sapiens
Database: Harmonizome dataset HPO Gene-Disease Associations
Description: Exaggerated anterior convexity of the thoracic vertebral column. (Human Phenotype Ontology, HP_0002808)
Link: http://compbio.charite.de/hpoweb/showterm?id=HP:0002808
Set type: phenotype
Association: gene-phenotype associations by mapping disease genes to disease phenotypes
Measurement: association by data aggregation

Genes (216):
PUS1 DHCR7 KRAS NELFA RYR1 MVK HSPG2 PTCH2 ZC4H2 TMEM165 TBC1D20 CTDP1 CCDC8 NOTCH2 SUFU GTF2IRD1 EBP GTF2I NPR2 LIMK1 ELN COL6A3 PDE11A BAZ1B ERCC1
FUCA1 PAPSS2 SKI ERCC2 MESP2 MBTPS2 UBA1 BIN1 ROBO3 FGFR3 PRKAR1A WNT3A GBA2 PMM2 PHF6 TRPV4 PLOD1 CCDC22 ABCC6 AIFM1 DNA2 IDS TTI2 SPART GNPTAB
PIEZO2 FBN1 ATRX CRLF1 FHL1 MPZ MMP2 RET ALDH3A2 GALNS DYM GLB1 ATP7A GDAP1 CUL4B CCN6 RUNX2 PRPS1 ARID1A ACTB GJB1 CANT1 KIF22 DLL3 AGA
COL11A2 EGR2 TBL2 COL6A1 VPS33B WDR81 AIMP1 STAC3 CLIC2 EIF2AK3 DKK1 OBSL1 ALMS1 MGAT2 GNPTG FBN2 SRD5A3 WNT1 IKBKG YARS2 TOR1A HMGB3 LAMA2 HDAC8 ZMPSTE24
CLCF1 CUL7 ATP6V0A2 HES7 COL6A2 SDHD PTDSS1 TGFB1 SNRPN MYH3 ROR2 RAB3GAP2 KANSL1 SDHB PLOD2 PTPN11 SMARCE1 COMP PRX ERLIN2 VPS37A SLC52A2 OCRL LBR KCNAB2
COL1A1 NEU1 ACP5 PPIB LETM1 MECP2 FKRP P3H1 HGD AKT1 NDN VIPAS39 RAB3GAP1 SBF2 SMS ERCC8 ANKRD11 TPM2 BMP1 SDHC FLNB ERCC6 PIK3CA PTEN FKBP14
RAB18 SCARB2 PTCH1 SOX9 SIL1 MGME1 RPS6KA3 UPF3B MEIS2 SLC52A3 TPI1 MAN2B1 CTSK BCOR FKBP10 FOXG1 ARID1B PRDM16 FLNA PMP22 COL1A2 CBS LFNG NSD2 ASAH1
MAPT GBA1 PEX7 AIP LMNA SMARCAL1 RFC2 GABRD SH3PXD2B HRAS WASHC5 RECQL4 CHST3 SLC26A2 B3GALT6 HGSNAT GUSB TFAP2A GNAS CHRNG EZH2 SMARCB1 COL2A1 SETD5 PIK3R2
KLLN POLD1 SMARCA4 VPS13B RBM28 L1CAM NSDHL AMER1 IDUA NAA10 ZBTB20 SOX11 TRAPPC2 LRP5 TCTN3 CLIP2
